Organism: Homo sapiens
Source: KEA3, STRING.bind library
Content: physical partners from STRING

Interacting proteins (56):
MAP3K4, RAC2, DCAF7, LRRC43, MAVS, CD40, LRRC61, LRRCC1, LRGUK, LRRC46, SPAG9, RNASEL, MAP4K4, CEP97, LRRK2, USP9X, CHUK, LRRC9, IKBKB, CD40LG, RAC3, HSPA1L, HSP90AA1, A1BG-AS1, IFIH1,
MAP2K1, RNF135, HSP90AB1, LRRC23, MAPK8IP3, LRRC56, DNAJA1, SHANK1, LRRK1, YWHAE, STARD13, TRAF2, LRRC49, DRC3, TRIM25, PPP1R7, LRRIQ1, MYH10, TRAF6, DNAL1, RIGI, MYO1D, CNTRL, LRRIQ3, PIDD1,
DNAAF11, TANK, DNAAF1, SHANK2, AXIN1, MAP2K4

Kinase: MAP3K1 (mitogen-activated protein kinase kinase kinase 1)
